Structure: embryo (part 7 of 14)
Species: Mus musculus
Database: Alliance of Genome Resources curated wild-type expression
Identifier: EMAPA:16039
Parent terms: part of mouse; part of conceptus
Child terms with annotated genes: inner cell mass (905); epiblast (183); body cavity or lining (927); embryo endoderm (455); embryo ectoderm (9608); embryo mesoderm (699); primitive streak (356); organ system (15380); branchial arch (1549); tail bud (85); epithelium (5537); mesendoderm (34); connective tissue (2614); organ (14810); embryo mesenchyme (4473); body region (13315)
Aspect: anatomical structure
Further genes annotated only to more specific terms: 9537

Genes expressed here, continued:
- Tbc1d1: (TS24, RNA in situ) PMID:15226823
- Crip1: (TS23, RT-PCR)
- Pola2: (TS20, knock-in reporter) PMID:24194600
- Atp2c1: (TS13, RT-PCR) PMID:17597066
- Usp8: (TS19, northern) PMID:11500497
- Gm5654: (TS23, RNA in situ) PMID:21267068
- Hdac10: (TS21, northern) PMID:11677242; (TS19, northern) PMID:11677242
- Src: (TS15, western) PMID:8983085; (TS17, western) PMID:8983085; 2 more
- Ncoa2: (TS20, northern) PMID:8643509; (TS25, northern) PMID:8643509
- Mapkap1: (TS15, western) PMID:17043309; (TS13, western) PMID:17043309
- Mrpl2 (mitochondrial ribosomal protein L2): (TS13, RT-PCR) PMID:32987154; (TS11, RT-PCR) PMID:32987154
- Hmgn3: (TS11, RNA in situ) PMID:18973680; (TS13, RNA in situ) PMID:18973680
- Mmp24: (TS23, RT-PCR) PMID:10085137; (TS25, RT-PCR) PMID:10085137; 1 more
- Hoxb6: (TS15, RT-PCR) PMID:11290297; (TS15, RT-PCR) PMID:28188179; 26 more
- Sh3gl1: (TS15, RNA in situ) PMID:10816441; (TS20, RNA in situ) PMID:10816441; 3 more
- Gnl3: (TS17, northern) PMID:17158916; (TS20, northern) PMID:17158916; 2 more
- Dad1: (TS25, northern) PMID:9121464; (TS23, RT-PCR); 3 more
- Elovl4: (TS18, RT-PCR) PMID:15028285; (TS23, RT-PCR) PMID:15028285; 5 more
- Srpx: (TS22, RT-PCR) PMID:17088259; (TS20, RT-PCR) PMID:17088259; 1 more
- Wif1: (TS22, RT-PCR) PMID:21041481; (TS13, RT-PCR) PMID:15880404
- Ccng2: (TS23, RNA in situ) PMID:21267068
- Dcaf10: (TS20, knock-in reporter) PMID:24194600
- Slc20a2: (TS19, RT-PCR) PMID:19882669; (TS17, RT-PCR) PMID:19882669
- Usp29: (TS23, northern) PMID:10958632; (TS25, northern) PMID:10958632; 2 more
- Yy2: (TS19, RNA in situ) PMID:19638226; (TS20, RT-PCR) PMID:27791185; 2 more
- Ovol1: (TS20, knock-in reporter) PMID:24194600
- Apoc2: (TS12, RT-PCR) PMID:21305474
- Pten: (TS10, RNA in situ) PMID:10381580; (TS22, RT-PCR) PMID:15613470; 16 more
- Amh: (TS25, RT-PCR) PMID:15342483; (TS20, RT-PCR) PMID:19359476; 2 more
- Rnase1: (TS23, RT-PCR)
- Aldh2: (TS20, RNA in situ) PMID:9819390
- Ptx3: (TS18, RT-PCR) PMID:40096611; (TS26, RT-PCR) PMID:40096611
- Rsrp1: (TS11, RT-PCR) PMID:9811942
- Shisal1: (TS24, RNA in situ) PMID:15226823
- Rhox5: (TS21, northern) PMID:2210045; (TS24, northern) PMID:2210045; 7 more
- Lrp4: (TS25, northern) PMID:16517118; (TS18, northern) PMID:16517118; 2 more
- Ddx20: (TS21, RNA in situ) PMID:12007404; (TS23, northern) PMID:10767334; 3 more
- Psen1: (TS26, western) PMID:9153393; (TS22, western) PMID:11262239; 4 more
- Gja10 (gap junction protein, alpha 10): (TS17, northern) PMID:10329667; (TS26, RT-PCR) PMID:10329667; 7 more
- Magi2: (TS17, RNA in situ) PMID:14529612
- Sumo1: (TS12, RNA in situ) PMID:21931855; (TS11, RT-PCR) PMID:24891386; 8 more
- Deaf1: (TS24, western) PMID:14966286
- Perp: (TS13, RT-PCR) PMID:18246078
- Dbt: (TS11, RT-PCR) PMID:9811942; (TS11, RT-PCR) PMID:9611264; 14 more
- Nhs: (TS20, RT-PCR) PMID:19447104
- Tmem158: (TS17, RT-PCR) PMID:16964279; (TS15, RT-PCR) PMID:16964279; 6 more
- Smox: (TS13, RT-PCR) PMID:18583422; (TS11, RT-PCR) PMID:18583422; 1 more
- E2f6: (TS24, western) PMID:10853823; (TS16, RT-PCR) PMID:14614146; 18 more
- Raet1c (retinoic acid early transcript gamma): (TS22, northern) PMID:8882725; (TS18, northern) PMID:8882725; 1 more
- Sin3a: (TS15, RNase protection) PMID:11742404; (TS17, western) PMID:30070635
- Cyyr1: (TS19, RNA in situ) PMID:26238476; (TS15, RT-PCR) PMID:12466854
- Tnnt3: (TS22, RT-PCR) PMID:16124007; (TS24, RT-PCR) PMID:16124007; 4 more
- Ptk7: (TS26, northern) PMID:15019986; (TS21, northern) PMID:15019986; 18 more
- Alg3: (TS13, RNA in situ) PMID:42093611; (TS13, RNA in situ); 4 more
- Mirlet7a-1: (TS17, RNA in situ) PMID:16369549; (TS15, RNA in situ) PMID:16369549
- Tfap2b: (TS25, northern) PMID:7555706; (TS22, northern) PMID:7555706; 11 more
- Spaar (small regulatory polypeptide of amino acid response): (TS19, RNA in situ) PMID:26238476
- Adam17: (TS24, western) PMID:23354118
- Dnajb12: (TS20, knock-in reporter) PMID:24194600
- Ppp1r11: (TS15, RT-PCR) PMID:17342733
- Cdh19: (TS15, RNA in situ) PMID:34425092
- St3gal2: (TS12, RT-PCR) PMID:10381338
- Krt17: (TS20, knock-in reporter) PMID:24194600
- Glrp1: (TS23, RT-PCR)
- Nsmce3: (TS23, northern) PMID:11782285; (TS25, northern) PMID:11782285; 2 more
- Otp: (TS25, northern) PMID:7913821; (TS20, northern) PMID:7913821
- Sinhcaf: (TS17, western) PMID:30070635; (TS15, RT-PCR) PMID:30070635; 1 more
- Kcne2: (TS20, RT-PCR) PMID:12466854; (TS15, RT-PCR) PMID:12466854; 2 more
- Sdk2: (TS19, RNA in situ) PMID:26238476
- Pou3f2: (TS15, RT-PCR) PMID:27026076; (TS10, RT-PCR) PMID:21185279
- Syngr3 (synaptogyrin 3): (TS20, RNA in situ) PMID:15939374; (TS23, RNA in situ) PMID:15939374
- Myh8: (TS15, RT-PCR) PMID:35257186; (TS23, RT-PCR) PMID:16124007; 1 more
- Meak7: (TS22, RNA in situ) PMID:26668325
- Foxn4: (TS24, RNA in situ) PMID:15226823
- Col4a3: (TS15, RT-PCR) PMID:14998921; (TS17, RT-PCR) PMID:14998921
- Xrcc2: (TS23, RT-PCR) PMID:11118202
- Pdcd11: (TS06, knock-in reporter) PMID:26142281
- Clpx: (TS11, RT-PCR); (TS20, knock-in reporter) PMID:24194600; 2 more
- Alkbh8: (TS24, RT-PCR) PMID:39280612; (TS21, RT-PCR) PMID:39280612; 2 more
- Chchd4: (TS15, knock-in reporter) PMID:26004228; (TS08, western) PMID:26004228; 3 more
- Mmadhc: (TS19, RNA in situ) PMID:21536470
- Hsd11b1: (TS11, RT-PCR) PMID:21858045
- Rack1: (TS09, immunohistochemistry) PMID:23212600
- Dek: (TS23, RNA in situ) PMID:21267068
- Six3 (sine oculis-related homeobox 3): (TS09, RNA in situ) PMID:8575305; (TS17, northern) PMID:8575305; 6 more
- Sulf1: (TS22, RNA in situ) PMID:17116694; (TS22, RNA in situ) PMID:20503373; 5 more
- Lrp1: (TS13, RNA in situ) PMID:8798151; (TS16, northern) PMID:7514554; 14 more
- Mir27a (microRNA 27a): (TS17, RNA in situ) PMID:16369549
- Frat1: (TS16, RT-PCR) PMID:11779183; (TS22, northern) PMID:9034327; 5 more
- Msi2: (TS19, RNA in situ) PMID:26238476
- Tbx1: (TS15, knock-in reporter) PMID:30166330; (TS16, RT-PCR) PMID:14614146; 12 more
- Trap1: (TS23, RNA in situ) PMID:21267068
- Pcgf5: (TS15, RT-PCR) PMID:18425126
- Crb3: (TS20, RT-PCR) PMID:29155075; (TS11, immunohistochemistry) PMID:17507402; 1 more
- Nfya: (TS15, RNA in situ) PMID:8157699; (TS20, RNA in situ) PMID:8157699
- Telo2: (TS23, RT-PCR) PMID:18160036; (TS18, RT-PCR) PMID:18160036; 2 more
- Atp6v1b2: (TS23, RT-PCR) PMID:17971301; (TS25, RT-PCR) PMID:14720510; 6 more
- Arg1 (arginase, liver): (TS23, RT-PCR); (TS23, RNA in situ) PMID:12049781; 3 more
- Abcg2: (TS20, knock-in reporter) PMID:24194600; (TS10, RT-PCR) PMID:16458078; 2 more
- Igf2bp2: (TS25, northern) PMID:9891060; (TS20, western) PMID:25863250; 11 more
- Krt8: (TS15, RT-PCR) PMID:26690418; (TS17, RT-PCR) PMID:26690418; 2 more
- Ybx1 (Y box protein 1): (TS20, western) PMID:16954378; (TS21, RNA in situ) PMID:17082189; 9 more
- Arhgef16 (Rho guanine nucleotide exchange factor 16): (TS09, RNA in situ) PMID:14613977; (TS11, RNA in situ) PMID:14613977
- Lamp1: (TS13, immunohistochemistry) PMID:23639725
- Lgals3bp: (TS23, RT-PCR)
- Ccl5 (C-C motif chemokine ligand 5): (TS24, RT-PCR) PMID:11801530; (TS22, RT-PCR) PMID:11801530; 1 more
- Sdsl: (TS13, RNA in situ) PMID:22008794; (TS23, RT-PCR) PMID:15757516; 4 more
- Tgif2 (TGFB-induced factor homeobox 2): (TS11, RT-PCR) PMID:15749073; (TS13, RT-PCR) PMID:15749073
- Cdk5r1: (TS24, RNA in situ) PMID:15226823
- Cdh6: (TS11, RNA in situ) PMID:9126293
- Tbx2: (TS15, RNA in situ) PMID:7920656; (TS15, RNA in situ) PMID:20139090; 6 more
- Pou2af1: (TS23, RT-PCR); (TS15, RT-PCR) PMID:21057502
- Tmem64: (TS22, RT-PCR) PMID:17540781; (TS24, RNA in situ) PMID:15226823
- Ubiad1 (UbiA prenyltransferase domain containing 1): (TS15, western) PMID:39294175
- Asf1a: (TS17, RNA in situ) PMID:26238476; (TS19, RNA in situ) PMID:26238476; 3 more
- Cyp4x1: (TS18, RT-PCR) PMID:15752708; (TS25, RT-PCR) PMID:15752708; 1 more
- Gatd3a: (TS20, RT-PCR) PMID:12466854; (TS15, RNA in situ) PMID:12466855; 2 more
- Rad21: (TS23, RT-PCR)
- Prkd2: (TS22, RT-PCR) PMID:16377259
- Dnm2: (TS24, RNA in situ) PMID:23092955; (TS22, RNA in situ) PMID:23092955
- Adamts3: (TS11, RT-PCR) PMID:20637190
- Wdr35: (TS15, RT-PCR) PMID:21473986; (TS17, RNA in situ) PMID:21473986; 2 more
- Tspan14: (TS24, RNA in situ) PMID:15226823
- Nobox: (TS10, northern) PMID:8855241; (TS23, northern) PMID:8855241; 2 more
- Serpinb10 (serine (or cysteine) peptidase inhibitor, clade B (ovalbumin), member 10): (TS23, RNA in situ) PMID:21267068
- Tgif1: (TS23, northern) PMID:8901052; (TS17, RT-PCR) PMID:8901052; 10 more
- Mrpl3: (TS13, RT-PCR) PMID:32376682; (TS13, RT-PCR) PMID:32987154; 7 more
- Clstn1: (TS24, RNA in situ) PMID:24613359; (TS26, RNA in situ) PMID:24613359
- Tssk1: (TS20, RT-PCR) PMID:9037598
- Ascl2 (achaete-scute family bHLH transcription factor 2): (TS15, RT-PCR) PMID:15516932; (TS15, RT-PCR) PMID:16341224; 10 more
- Bmpr1b: (TS17, RT-PCR) PMID:21549111; (TS25, RT-PCR) PMID:15342483; 4 more
- Ccm2l: (TS18, RT-PCR) PMID:22898778; (TS20, RT-PCR) PMID:22898778
- Hk2: (TS22, RNA in situ) PMID:17626619; (TS24, immunohistochemistry) PMID:33106477
- Tubb3: (TS20, immunohistochemistry) PMID:19544452; (TS17, immunohistochemistry) PMID:33795229; 4 more
- Poglut2: (TS10, RT-PCR) PMID:11167020
- Fgfbp1: (TS12, immunohistochemistry) PMID:11819092; (TS20, northern) PMID:9178765; 6 more
- Frem1: (TS16, RT-PCR) PMID:17462874; (TS26, RT-PCR) PMID:17462874; 7 more
- Grin2c: (TS23, RT-PCR)
- Prmt2: (TS15, RT-PCR) PMID:12466854; (TS20, RT-PCR) PMID:12466854; 2 more
- Emcn: (TS23, RNA in situ) PMID:21267068; (TS12, immunohistochemistry) PMID:37037405; 2 more
- Mks1 (MKS transition zone complex subunit 1): (TS15, RT-PCR) PMID:27340223; (TS16, RT-PCR) PMID:27340223; 1 more
- D11Pas42: (TS17, RT-PCR) PMID:12383505; (TS22, RT-PCR) PMID:12383505
- Lrrk2: (TS25, northern) PMID:18045479; (TS14, RNA in situ) PMID:23675505; 10 more
- Cse1l: (TS18, northern) PMID:11564884; (TS25, northern) PMID:11564884; 2 more
- Mbnl2 (muscleblind like splicing factor 2): (TS26, northern) PMID:12915312; (TS06, northern) PMID:12915312; 10 more
- Stat3: (TS09, immunohistochemistry) PMID:21159818; (TS23, RT-PCR)
- Hemgn (hemogen): (TS20, knock-in reporter) PMID:24194600
- Trp63: (TS13, RT-PCR) PMID:26690418; (TS21, RT-PCR) PMID:20519941; 6 more
- Dixdc1: (TS15, northern) PMID:15857680; (TS12, RNA in situ) PMID:16378754; 10 more
- Mxi1: (TS17, RT-PCR) PMID:15467743; (TS19, RT-PCR) PMID:15467743; 3 more
- Gsx1: (TS19, northern) PMID:8589431; (TS17, northern) PMID:8589431; 2 more
- Pias2: (TS15, RNA in situ) PMID:21931855; (TS15, northern) PMID:9256341; 5 more
- Mpp2: (TS24, RNA in situ) PMID:15226823
- Tacc1: (TS21, immunohistochemistry) PMID:16496324; (TS20, immunohistochemistry) PMID:16496324; 3 more
- Myf5: (TS19, RNA in situ) PMID:19698141; (TS18, RNA in situ) PMID:10835627; 19 more
- Akap11 (A kinase anchor protein 11): (TS20, knock-in reporter) PMID:24194600
- Sema5a: (TS21, northern) PMID:8817451; (TS23, northern) PMID:8817451; 6 more
- Trib3: (TS25, RT-PCR) PMID:18593568; (TS17, RT-PCR) PMID:17170753
- Mef2a: (TS13, RT-PCR) PMID:9162005; (TS14, RT-PCR) PMID:9162005
- Pm20d1: (TS21, RT-PCR) PMID:33490088; (TS13, RNA in situ) PMID:22008794
- Ostc: (TS24, RNA in situ) PMID:15226823
- Brd4: (TS24, RNA in situ) PMID:15226823
- Ube2l3: (TS21, northern) PMID:8901595; (TS25, northern) PMID:8901595; 7 more
- Rab11fip5 (RAB11 family interacting protein 5 (class I)): (TS20, knock-in reporter) PMID:24194600
- Laptm4a: (TS23, RNA in situ) PMID:21267068; (TS23, RT-PCR)
- Ccr1: (TS20, RNase protection) PMID:10479460
- Casz1: (TS20, RNA in situ) PMID:12351199
- Bach1: (TS25, northern) PMID:8887638; (TS15, RNA in situ) PMID:12466855; 6 more
- Vegfa: (TS22, northern) PMID:16956626; (TS22, northern) PMID:1592003; 51 more
- Rnf31: (TS25, RNA in situ) PMID:14678832; (TS15, RT-PCR) PMID:11345588
- Rnaset2a (ribonuclease T2A): (TS11, RNA in situ) PMID:18973680; (TS13, RNA in situ) PMID:18973680
- St6galnac4: (TS12, RT-PCR) PMID:10381338; (TS20, northern) PMID:10207017
- Ocrl: (TS20, RT-PCR) PMID:9593760; (TS19, RT-PCR) PMID:9593760; 5 more
- Ndufa9: (TS11, RT-PCR); (TS13, RT-PCR); 1 more
- Slc39a8: (TS19, RT-PCR) PMID:21658371; (TS19, RT-PCR) PMID:22563477; 11 more
- Kcnma1: (TS23, RT-PCR); (TS15, RT-PCR) PMID:16081418; 3 more
- Trib2: (TS25, RT-PCR) PMID:18593568
- Ripk4: (TS13, RNA in situ) PMID:22008794; (TS26, RT-PCR) PMID:12466854; 2 more
- Fez2: (TS10, northern) PMID:14697253; (TS23, northern) PMID:14697253; 2 more
- Bgn: (TS25, northern) PMID:8595907
- Diaph3: (TS20, knock-in reporter) PMID:24194600
- Sprr1b: (TS20, knock-in reporter) PMID:24194600
- Lamtor1: (TS09, immunohistochemistry) PMID:19177150
- Mat2a: (TS13, western) PMID:29021282; (TS13, RT-PCR) PMID:29021282
- Tmem176b: (TS12, RNA in situ) PMID:22008794; (TS13, RNA in situ) PMID:22008794
- Plvap: (TS10, northern) PMID:11401446; (TS18, northern) PMID:11401446; 3 more
- Ptgs1: (TS21, RT-PCR) PMID:14632179; (TS23, RT-PCR) PMID:14632179; 4 more
- Ttk: (TS16, RNA in situ) PMID:18827223
- Cdx2: (TS13, RNA in situ) PMID:11335109; (TS26, northern) PMID:7910823; 15 more
- Ywhae: (TS17, western) PMID:15979417; (TS17, RT-PCR) PMID:7750640; 9 more
- Zbtb43: (TS20, knock-in reporter) PMID:24194600
- Pglyrp4: (TS23, RT-PCR) PMID:15177568; (TS18, RT-PCR) PMID:15177568; 2 more
- Gimap8: (TS20, knock-in reporter) PMID:24194600
- Ly6e: (TS15, RT-PCR) PMID:28679758; (TS11, RT-PCR) PMID:28679758; 4 more
- Ntng1: (TS20, RNA in situ) PMID:11804778; (TS17, RNA in situ) PMID:11804778
- Nrxn2: (TS20, northern) PMID:7722633; (TS23, northern) PMID:7722633
- Rpgr: (TS18, northern) PMID:9677393; (TS10, northern) PMID:9677393; 3 more
- Reg2: (TS14, RT-PCR) PMID:8863190; (TS20, RT-PCR) PMID:8863190; 2 more
- Rrp8 (ribosomal RNA processing 8): (TS20, knock-in reporter) PMID:24194600
- Ascl1: (TS15, RT-PCR) PMID:27026076; (TS15, RT-PCR) PMID:16061358; 12 more
- Edc3: (TS24, RNA in situ) PMID:15226823
- Hinfp: (TS06, knock-in reporter) PMID:27609454; (TS23, RT-PCR) PMID:21605641; 6 more
- H4c17: (TS17, RT-PCR) PMID:21605641; (TS20, RT-PCR) PMID:21605641; 3 more
- Itga8: (TS20, knock-in reporter) PMID:24194600
- Mir223: (TS17, RNA in situ) PMID:16369549
- Abi3: (TS20, knock-in reporter) PMID:24194600
- Setd6: (TS20, knock-in reporter) PMID:24194600
- Atp1a2: (TS17, RNA in situ) PMID:8203495; (TS15, RNA in situ) PMID:8203495; 3 more
- Fez1: (TS23, northern) PMID:14697253; (TS18, northern) PMID:14697253; 2 more
- Insm1: (TS19, northern) PMID:12079283; (TS24, northern) PMID:12079283; 7 more
- Agpat1 (1-acylglycerol-3-phosphate O-acyltransferase 1): (TS20, knock-in reporter) PMID:24194600
- Mageb16: (TS10, RT-PCR)
- Zkscan3: (TS24, RNA in situ) PMID:15226823
- Ifrd2 (interferon-related developmental regulator 2): (TS11, RNA in situ) PMID:9722946; (TS25, RNA in situ) PMID:9722946; 1 more
- Rpain (RPA interacting protein): (TS11, RT-PCR); (TS09, RT-PCR); 1 more
- Pabir1: (TS11, RNA in situ) PMID:36715298; (TS15, western) PMID:36715298; 2 more
- Mrpl32: (TS13, RT-PCR) PMID:32987154; (TS11, RT-PCR) PMID:32987154
- Ppara: (TS23, RT-PCR) PMID:22982455; (TS17, RT-PCR) PMID:22982455; 10 more
- Pygo2: (TS18, northern) PMID:15234002; (TS10, northern) PMID:15234002; 6 more
- Atp7a (ATPase, copper transporting, alpha polypeptide): (TS23, northern) PMID:8054977
- Mageb18: (TS10, RT-PCR)
- Tmem41b: (TS20, knock-in reporter) PMID:38640735; (TS13, RT-PCR) PMID:30352685
- Mir151: (TS16, RT-PCR) PMID:17597072
- Zfp92: (TS23, RT-PCR) PMID:8828036; (TS24, RT-PCR) PMID:8828036; 8 more
- St8sia4: (TS25, RT-PCR) PMID:9499389; (TS23, northern) PMID:9499389; 6 more
- Slc38a2: (TS08, immunohistochemistry) PMID:27373508; (TS23, RNA in situ) PMID:21267068; 2 more
- Ltn1: (TS15, RNA in situ) PMID:12466855; (TS15, RT-PCR) PMID:12466854
- Cenpq: (TS23, RNA in situ) PMID:21267068
- Pex2: (TS23, RNA in situ) PMID:21267068
- Rpl31: (TS11, RNA in situ) PMID:18973680; (TS13, RNA in situ) PMID:18973680
- Iqcb1: (TS13, RNA in situ) PMID:15723066; (TS17, RNA in situ) PMID:15723066; 2 more
- Fhl1: (TS21, RNA in situ) PMID:9819390; (TS20, RNA in situ) PMID:9819390
- Tgfb1: (TS21, northern) PMID:2015789; (TS21, northern) PMID:3320058; 26 more
- Rfesd (Rieske (Fe-S) domain containing): (TS14, immunohistochemistry) PMID:17049929; (TS10, immunohistochemistry) PMID:17049929
- Slc25a37: (TS15, RT-PCR) PMID:16787915
- Snx3: (TS20, knock-in reporter) PMID:24194600; (TS20, knock-in reporter) PMID:33214242
- Septin4: (TS24, RNA in situ) PMID:15226823; (TS10, western) PMID:12581152
- Ylpm1: (TS09, RT-PCR); (TS20, knock-in reporter) PMID:24194600; 2 more
- Poglut1: (TS12, immunohistochemistry) PMID:21490058
- Gdpd5: (TS24, RNA in situ) PMID:15226823
- Bcl10: (TS23, northern) PMID:10187815; (TS25, northern) PMID:10187815; 2 more
- Sorcs2: (TS22, RNA in situ) PMID:11165493; (TS19, RNA in situ) PMID:11165493; 2 more
- Ptpn6: (TS23, RNA in situ) PMID:21267068; (TS22, RNA in situ) PMID:34321999
- Phf6: (TS15, northern) PMID:17698420; (TS20, northern) PMID:17698420; 1 more
- Aifm1: (TS11, western) PMID:16788063
- Enox1: (TS20, knock-in reporter) PMID:24194600
- Ghitm: (TS17, RNA in situ) PMID:16412389
- Hspa1l: (TS23, RT-PCR)
- Eps8l2: (TS24, RNA in situ) PMID:14565974
- Btrc: (TS15, RT-PCR) PMID:26240281
- Syce3: (TS26, RT-PCR) PMID:24413433
- Disp1: (TS12, RNA in situ) PMID:12421714; (TS14, RNA in situ) PMID:12421714; 4 more
- Shc3: (TS23, RT-PCR)
- Tenm4: (TS13, RNA in situ) PMID:12915301
- Fosb: (TS25, western) PMID:22308434
- Mdm2: (TS25, RT-PCR) PMID:8660994; (TS19, RT-PCR) PMID:8660994; 14 more
- Polr2k: (TS17, RNA in situ) PMID:26238476; (TS19, RNA in situ) PMID:26238476
- Invs: (TS18, RT-PCR) PMID:9771707; (TS18, northern) PMID:9744276; 7 more
- Parp8: (TS20, knock-in reporter) PMID:24194600
- Sorbs3: (TS17, RNA in situ) PMID:11472845
- Tbx4: (TS20, northern) PMID:8853987
- Pgap6: (TS09, RNA in situ) PMID:27881714
- Tbc1d15: (TS11, RNA in situ) PMID:18973680; (TS13, RNA in situ) PMID:18973680
- Zfp54: (TS25, northern) PMID:10384051; (TS23, northern) PMID:10384051; 2 more
- Dpp4: (TS13, RNA in situ) PMID:18246200; (TS11, RNA in situ) PMID:18246200
- Stc1: (TS08, northern) PMID:9794484; (TS17, northern) PMID:11897801; 11 more
- Mir381: (TS20, RT-PCR) PMID:39382697
- Crnkl1: (TS11, RNA in situ) PMID:18973680; (TS13, RNA in situ) PMID:18973680
- Mrps26: (TS11, RT-PCR) PMID:32987154; (TS13, RT-PCR) PMID:32987154
- Sars1: (TS20, knock-in reporter) PMID:24194600; (TS11, RT-PCR); 2 more
- Cfb: (TS14, RT-PCR) PMID:20152175
- Pctp: (TS22, RNase protection) PMID:8645232; (TS16, RNase protection) PMID:8645232; 2 more
- 4930448K20Rik: (TS23, RNA in situ) PMID:21267068
- Capn5: (TS25, RT-PCR) PMID:9503024
- Hoxd3 (homeobox D3): (TS15, RNA in situ) PMID:19328777; (TS12, northern) PMID:8710855; 10 more
- Birc6: (TS25, northern) PMID:9628897; (TS22, western) PMID:15300255; 3 more
- 2700049A03Rik (RIKEN cDNA 2700049A03 gene): (TS17, western) PMID:28673820
- Ndufs8: (TS11, RT-PCR); (TS13, RT-PCR); 1 more
- Rexo4: (TS20, knock-in reporter) PMID:24194600
- Slc8a1: (TS18, northern) PMID:11544089; (TS14, RT-PCR) PMID:11211878; 15 more
- AF357425: (TS24, northern) PMID:12937418
- Alms1: (TS26, knock-in reporter) PMID:16000322; (TS12, knock-in reporter) PMID:16000322; 2 more
- Mt3: (TS19, northern) PMID:8720110
- Nucb2: (TS20, immunohistochemistry) PMID:28855042
- Nisch: (TS10, northern) PMID:11121431; (TS23, northern) PMID:11121431; 2 more
- Rgs9: (TS24, RNA in situ) PMID:15226823
- Carm1: (TS13, RNA in situ) PMID:19598128; (TS14, RNA in situ) PMID:19598128; 3 more
- 1700021F13Rik: (TS09, RT-PCR) PMID:36318802; (TS12, RT-PCR) PMID:36318802; 3 more
- Prkch: (TS23, RT-PCR); (TS20, knock-in reporter) PMID:24194600
- Nog: (TS11, RNA in situ) PMID:19393343; (TS11, RNA in situ) PMID:11731460; 9 more
- Emb: (TS07, RNA in situ) PMID:1965893; (TS19, RNase protection) PMID:1965893; 9 more
- Lrrc59: (TS24, RNA in situ) PMID:15226823
- Olig3: (TS15, RT-PCR) PMID:19362612; (TS15, RT-PCR) PMID:18003640; 1 more
- Sult2a1 (sulfotransferase family 2A, dehydroepiandrosterone (DHEA)-preferring, member 1): (TS26, RT-PCR) PMID:12639899
- Csrp3: (TS14, RT-PCR) PMID:27217161
- Mirc20: (TS12, knock-in reporter) PMID:24630794; (TS17, knock-in reporter) PMID:24630794; 2 more
- Bnc2: (TS21, RNA in situ) PMID:31051115; (TS25, northern) PMID:15081112; 3 more
- Synm: (TS12, RNA in situ) PMID:22008794; (TS14, RNA in situ) PMID:22008794; 1 more
- Fth1: (TS17, RT-PCR) PMID:20376577
- Cbr1: (TS15, RNA in situ) PMID:12466855; (TS26, RT-PCR) PMID:12466854; 3 more
- Pdgfa: (TS22, western) PMID:8654889; (TS22, western) PMID:1324805; 12 more
- Mir465b-1: (TS11, RT-PCR) PMID:35677715; (TS17, RT-PCR) PMID:35677715
- Erbb3: (TS20, western) PMID:9338783; (TS20, western) PMID:15496447; 4 more
- Drd2: (TS23, RT-PCR); (TS23, RT-PCR) PMID:8601467; 8 more
- Pigp: (TS15, RT-PCR) PMID:12466854; (TS13, RT-PCR) PMID:12466854; 2 more
- Hes6: (TS25, northern) PMID:10851137; (TS23, northern) PMID:10851137; 4 more
- Robo4: (TS16, knock-in reporter) PMID:18519813
- Dmrt2: (TS13, RT-PCR) PMID:12609607; (TS14, RT-PCR) PMID:22045912; 1 more
- Smim22: (TS13, RNA in situ) PMID:22008794; (TS11, RNA in situ) PMID:22008794
- Mrtfb: (TS20, RT-PCR) PMID:15951419; (TS20, northern) PMID:15951419; 1 more
- Mtdh: (TS15, immunohistochemistry) PMID:20736086; (TS15, RT-PCR) PMID:20736086; 2 more
- A930005G22Rik (RIKEN cDNA A930005G22 gene): (TS24, RNA in situ) PMID:15226823
- Eif3k (eukaryotic translation initiation factor 3, subunit K): (TS15, western) PMID:34752747
- Gfra2: (TS10, northern) PMID:9452475; (TS25, northern) PMID:9452475; 3 more
- Pgk1: (TS21, RT-PCR) PMID:15448183; (TS22, RNA in situ) PMID:17626619; 3 more
- Lrat: (TS15, RT-PCR) PMID:18093970; (TS11, RT-PCR) PMID:18093970; 2 more
- Agt: (TS17, RT-PCR) PMID:20376577
- Ly76: (TS15, immunohistochemistry) PMID:11744703; (TS15, immunohistochemistry) PMID:29197504
- Zfp979 (zinc finger protein 979): (TS12, RT-PCR) PMID:24803651; (TS13, RT-PCR) PMID:24803651; 3 more
- Hsd17b11: (TS20, knock-in reporter) PMID:24194600
- Igfbp2: (TS18, RNA in situ) PMID:10926090; (TS19, northern) PMID:7529732; 3 more
- Phrf1: (TS24, RNA in situ) PMID:15226823
- Col5a3: (TS25, northern) PMID:10722718; (TS21, RNA in situ) PMID:10722718; 4 more
- Abi2: (TS17, RT-PCR) PMID:20376577; (TS16, western) PMID:10995551; 6 more
- Cd44: (TS17, RNA in situ) PMID:7507029; (TS15, immunohistochemistry) PMID:7507029; 6 more
- Rassf10: (TS13, RNA in situ) PMID:22008794
- Trip13: (TS20, knock-in reporter) PMID:24194600; (TS25, RT-PCR) PMID:17696610; 3 more
- Kitl: (TS21, RT-PCR) PMID:10079228; (TS19, RT-PCR) PMID:20833365; 5 more
- Pask: (TS21, northern) PMID:11688972
- Pak1ip1: (TS21, RNA in situ) PMID:23935987; (TS17, RNA in situ) PMID:23935987; 1 more
- Klf5: (TS10, northern) PMID:9973612; (TS25, northern) PMID:9973612; 1 more
- Rian: (TS15, RT-PCR) PMID:11481034; (TS15, RT-PCR) PMID:21305344; 21 more
- B930025B16Rik: (TS24, RNA in situ) PMID:15226823
- Procr (protein C receptor, endothelial): (TS12, knock-in reporter) PMID:35587592; (TS22, RT-PCR) PMID:11154109; 12 more
- Bmp10: (TS25, RT-PCR) PMID:15342483
- Sox2: (TS13, knock-in reporter) PMID:12514105; (TS17, RT-PCR) PMID:34403806; 28 more
- Zic3: (TS12, RNA in situ) PMID:39912332; (TS14, RT-PCR) PMID:17127413; 5 more
- Synj2bp: (TS19, immunohistochemistry) PMID:24025447
- Cpn1: (TS13, RT-PCR) PMID:15177117; (TS23, northern) PMID:15177117; 13 more
- Slc8a3 (solute carrier family 8 (sodium/calcium exchanger), member 3): (TS20, knock-in reporter) PMID:24194600
- Rab6a: (TS17, western) PMID:20360680
- Xiap: (TS23, RT-PCR)
- Mt4: (TS19, northern) PMID:8720110
- Syt15: (TS23, RT-PCR) PMID:12788067; (TS25, RT-PCR) PMID:12788067; 2 more
- Sart3: (TS23, northern) PMID:10761712; (TS18, northern) PMID:10761712; 2 more
- Senp6: (TS13, RNA in situ) PMID:18973680; (TS11, RNA in situ) PMID:18973680
- Mir499: (TS13, RT-PCR) PMID:20154144; (TS09, RT-PCR) PMID:20154144
- Reep6: (TS12, RT-PCR) PMID:21305474; (TS13, RNA in situ) PMID:17576135
- Acsl3: (TS23, RNA in situ) PMID:21267068
- Mir93: (TS05, RNA in situ) PMID:19073166
- Gas2: (TS17, western) PMID:10049561; (TS19, western) PMID:10049561; 1 more
- Msl3: (TS17, RT-PCR) PMID:28609438; (TS23, northern) PMID:10395802; 5 more
- Pcdh17: (TS25, RT-PCR) PMID:22415368
- Nxn: (TS20, RNA in situ) PMID:9119370; (TS15, RNA in situ) PMID:9119370; 2 more
- Gphn: (TS18, RT-PCR) PMID:11168555; (TS10, RT-PCR) PMID:11168555; 3 more
- Nrg3: (TS18, northern) PMID:9275162
- Kcnh5: (TS23, RNA in situ) PMID:21267068
- Mpz: (TS20, RT-PCR) PMID:10757804
- Ctnna1: (TS23, RNA in situ) PMID:21267068; (TS09, immunohistochemistry) PMID:8821035
- Ddx39b: (TS26, western) PMID:32989256
- Ubr1: (TS24, northern) PMID:12098698; (TS23, northern) PMID:12098698; 13 more
- Nfix: (TS22, RNA in situ) PMID:9056636; (TS20, RNA in situ) PMID:9056636
- Megf9: (TS18, northern) PMID:16981854; (TS23, northern) PMID:16981854; 1 more
- Psph: (TS20, knock-in reporter) PMID:28650483
- Bptf: (TS11, RNA in situ) PMID:18973680; (TS13, RNA in situ) PMID:18973680
- Mir138-1: (TS15, RNA in situ) PMID:16369549; (TS17, RNA in situ) PMID:16369549
- Slc68a1: (TS14, RT-PCR) PMID:22045912
- Rdh16: (TS15, RT-PCR) PMID:10753524
- Rbm24 (RNA binding motif protein 24): (TS19, western) PMID:29358667; (TS13, RNA in situ) PMID:18973680; 1 more
- BG072306: (TS18, RNA in situ) PMID:15339983
- Dynll1: (TS19, RT-PCR) PMID:25294941
- Mypop: (TS23, RT-PCR) PMID:15615774; (TS10, RT-PCR) PMID:15615774; 2 more
- Adnp2: (TS24, RT-PCR) PMID:18179478; (TS21, RT-PCR) PMID:18179478; 9 more
- Larp7 (La ribonucleoprotein 7, transcriptional regulator): (TS23, RNA in situ) PMID:21267068; (TS11, RT-PCR) PMID:9811942; 3 more
- Gjb1: (TS23, nuclease S1) PMID:2060697; (TS25, nuclease S1) PMID:2060697
- Snai1: (TS17, RNA in situ) PMID:1295727; (TS17, RNA in situ) PMID:9671584; 9 more
- Mir106b: (TS16, RT-PCR) PMID:17597072
- Idi1: (TS12, RT-PCR) PMID:21305474
- Col2a1 (collagen, type II, alpha 1): (TS20, RT-PCR) PMID:8405667; (TS18, RT-PCR) PMID:1297453; 35 more
- Tle5: (TS20, RNase protection) PMID:7916324; (TS24, RNA in situ) PMID:8369224; 3 more
- Ret: (TS23, RT-PCR); (TS21, RT-PCR) PMID:12759189; 7 more
- Osbpl8: (TS10, RT-PCR) PMID:12215260; (TS20, RT-PCR) PMID:12215260
- Anks3: (TS13, RNA in situ) PMID:22008794; (TS24, RNA in situ) PMID:15226823
- Cdk5: (TS23, RT-PCR)
- Prss30: (TS25, RT-PCR) PMID:14583634
- Ldhb (lactate dehydrogenase B): (TS21, RT-PCR) PMID:33490088
- Mrps5: (TS11, RT-PCR) PMID:32987154; (TS13, RT-PCR) PMID:32987154
- Tspyl1: (TS19, RT-PCR) PMID:9730615; (TS17, RT-PCR) PMID:9730615; 3 more
- Cygb: (TS23, northern) PMID:16899760; (TS25, northern) PMID:16899760; 1 more
- Evc (EvC ciliary complex subunit 1): (TS15, RT-PCR) PMID:27340223; (TS15, RT-PCR) PMID:38261656; 1 more
- Rps6: (TS15, western) PMID:32392211; (TS20, western) PMID:17245776; 4 more
- Celf3: (TS20, RT-PCR) PMID:17393433; (TS17, RT-PCR) PMID:17393433; 3 more
- Vip: (TS08, RT-PCR) PMID:9927324; (TS20, RT-PCR) PMID:9927324; 2 more
- Mydgf (myeloid derived growth factor): (TS11, RT-PCR) PMID:9811942
- Mrpl16: (TS13, RT-PCR) PMID:32987154; (TS11, RT-PCR) PMID:32987154
- Smc2: (TS19, northern) PMID:8649829; (TS17, northern) PMID:8649829; 3 more
- Nexmif (neurite extension and migration factor): (TS23, RT-PCR) PMID:19524067; (TS20, RT-PCR) PMID:19524067; 2 more
- H2-T23: (TS13, RNA in situ) PMID:22008794; (TS20, RT-PCR) PMID:18416856; 3 more
- Cfap410: (TS26, RT-PCR) PMID:12466854; (TS15, RT-PCR) PMID:12466854; 2 more
- Itpr1: (TS07, RNA in situ) PMID:9986730; (TS20, northern) PMID:9986730
- Zdbf2linc: (TS11, RT-PCR) PMID:23764515; (TS15, RT-PCR) PMID:23764515; 1 more
- Or2h1: (TS17, RNA in situ) PMID:26238476
- Prep: (TS11, RT-PCR) PMID:9811942
- Map2: (TS17, RT-PCR) PMID:19538749
- Exoc4: (TS21, RT-PCR) PMID:9441674; (TS13, RNA in situ) PMID:9441674; 7 more
- Rgs13: (TS25, northern) PMID:12193720; (TS18, northern) PMID:12193720; 1 more
- H2-Q7: (TS20, RT-PCR) PMID:18416856; (TS22, RT-PCR) PMID:18416856; 2 more
- Dlc1: (TS17, knock-in reporter) PMID:20199662
- Nfu1: (TS10, northern) PMID:12915448; (TS25, northern) PMID:12915448; 2 more
- Ikbkb: (TS10, northern) PMID:9813230; (TS23, northern) PMID:9813230; 2 more
- Alcam: (TS11, RNA in situ) PMID:22008794
- Cyp4f13: (TS10, RT-PCR) PMID:12745259; (TS23, RT-PCR) PMID:12745259; 1 more
- Hyls1: (TS18, northern) PMID:15843405; (TS25, northern) PMID:15843405; 2 more
- Mir200b: (TS17, RNA in situ) PMID:16369549
- Nipal3 (NIPA-like domain containing 3): (TS25, RT-PCR) PMID:19738379; (TS24, RT-PCR) PMID:19738379; 8 more
- Airn: (TS11, RT-PCR) PMID:25918552; (TS13, RT-PCR) PMID:25918552; 4 more
- Pkia: (TS23, RT-PCR)
- Pcdh11x (protocadherin 11 X-linked): (TS25, RT-PCR) PMID:22415368
- Or52a5b: (TS22, RT-PCR) PMID:10512676
- Sec24b (SEC24 homolog B, COPII coat complex component): (TS13, RNA in situ) PMID:20215345; (TS17, RNA in situ) PMID:20215345
- Sohlh2: (TS13, RT-PCR) PMID:37395395
- Dio1: (TS11, RT-PCR) PMID:15831471
- Bmp6: (TS09, RNA in situ) PMID:2481605; (TS11, RT-PCR) PMID:9811942; 15 more
- Dmap1 (DNA methyltransferase 1-associated protein 1): (TS20, knock-in reporter) PMID:24194600
- Rnd3: (TS15, knock-in reporter) PMID:23630292
- Zfp422: (TS10, northern) PMID:12489153; (TS18, northern) PMID:12489153; 2 more
- Hottip: (TS20, RT-PCR) PMID:28384324
- Hbb-bh1: (TS09, RT-PCR) PMID:19801444; (TS13, RT-PCR) PMID:7596435; 8 more
- Apob: (TS18, RT-PCR) PMID:15265030; (TS09, RT-PCR) PMID:9026532; 5 more
- Zc3h4 (zinc finger CCCH-type containing 4): (TS24, RNA in situ) PMID:15226823; (TS11, RNA in situ) PMID:18973680; 3 more
- Pcgf1: (TS21, RNA in situ) PMID:11287196; (TS09, RT-PCR) PMID:11287196; 1 more
- Ptger3: (TS21, RT-PCR) PMID:14632179; (TS23, RT-PCR); 1 more
- Mkrn3: (TS15, RT-PCR) PMID:25300248
- Ezh1: (TS15, RNase protection) PMID:9214638; (TS23, northern) PMID:8921387; 9 more
- Clock (clock circadian regulator): (TS25, RT-PCR) PMID:35149920; (TS22, RT-PCR) PMID:35149920; 12 more
- F13b: (TS13, RT-PCR) PMID:11154109; (TS20, RT-PCR) PMID:11154109; 5 more
- Eaf2: (TS22, northern) PMID:14517999
- Sox8: (TS23, RT-PCR) PMID:10684944; (TS23, RT-PCR); 1 more
- Atp1b4: (TS22, RT-PCR) PMID:14656723; (TS25, RT-PCR) PMID:14656723; 3 more
- Timeless: (TS18, northern) PMID:9856465; (TS18, northern) PMID:10963667; 15 more
- Crb1: (TS11, immunohistochemistry) PMID:17507402; (TS13, immunohistochemistry) PMID:17507402
- Hyal4: (TS25, RT-PCR) PMID:23086929
- Arhgef2: (TS22, RNA in situ) PMID:12799088
- Thoc1: (TS20, immunohistochemistry) PMID:16705185; (TS23, RNA in situ) PMID:21267068
- Kctd11: (TS19, RT-PCR) PMID:12186855; (TS13, RT-PCR) PMID:12186855; 7 more
- Tia1: (TS24, RNA in situ) PMID:15226823
